# RKN

Organism: Homo sapiens
Source: Harmonizome dataset COSMIC Cell Line Gene Mutation Profiles
Set type: cell line
Association: gene-cell line associations by mutation of gene in cell line
Measurement: gene mutation by data aggregation

cell line derived from soft_tissue (Cancer Cell Line Encyclopedia)

Genes (502):
VCPIP1, NUBPL, CAND2, UTRN, RRP1, KRTAP10-11, IGF2R, ADGRF4, TIMM10B, ASPM, ARHGEF4, BRD4, WNT3A, PPP1R3A, FLNC, WDR53, ZDHHC16, EML6, GALNT10, GKN1, KIF19, FTSJ3, CEP57L1, SCYL1, SRP9,
SETD2, TRIM55, ZNF813, ACTL8, TRAPPC8, PCDHA10, RPS6KA1, SNTG2, RPTN, FTH1P19, RTN2, CACNA1H, ZFP91-CNTF, TAB2, GNGT2, PHKG1, RNF31, PLEC, ZNF573, IFT74, AK5, HTR1E, IL1B, SS18L1, APIP,
MORN4, MUC12, DOP1B, C4BPA, SYT6, BARD1, DLEU7, ENO2, ZNF536, MMP20, KRTAP1-1, TCTN2, ASL, SLC11A1, CREB3L4, CELSR3, ACAN, BTD, PARP2, CHIT1, SLC16A13, PRR12, ZNF502, RIMS1, AMDHD2,
PEG3, EIF1AX, GOLGA6B, ADAMTS9, SON, ADGRF1, CRAMP1, KRAS, KHSRP, TSC1, SPTBN5, CYP51A1, CLIP1, MAPK9, ADAMTS18, MPDZ, IGSF3, NUDC, NUMA1, HIP1R, KIF4B, PIBF1, LAMC1, FGFR2, SGO2,
TGM1, NLRX1, GUCA1B, EVPL, MED23, DMTF1, HIP1, CPED1, CYP26A1, PRSS27, PDE11A, SIGLEC5, KCNN3, LILRA3, MYO16, TNFSF18, ZNF609, DAB2IP, MLNR, NPHS1, SLC6A6, LTA4H, RALGAPA2, ABCA13, EOGT,
ETV6, ISYNA1, MEIS2, POLR1B, NCOR2, WDR86, RBM39, RTN1, ELP2, KCNK4, KIF13A, MMP25, DPP10, SLC12A3, CCDC121, KALRN, GOLGA8IP, MICAL1, GRIK4, GCNT2, LIMS1, NPSR1, CSMD2, ATAD5, LAMA1,
ABCB5, ZFHX3, ZFP91, ESYT2, HEPHL1, TCHH, OR5I1, DMRTB1, ANKRD20A4P, ADAMTS12, NOD1, PTK2B, JMJD1C, MRPL11, NBPF10, NHSL3, FAM90A20, CES5A, ANKRD52, PSG3, LY9, TPTE, PPP2R3C, PSG6, KMT2C,
ZNF654, LRRN1, HSF4, CLTCL1, NIPBL, SYCE1, C3, SLC47A1, PGGHG, PCSK4, WDR6, HLA-C, OSGEPL1, RYR1, PAX7, ZNF816, KAZN, CRIP2, ADCY1, SOX13, MRPL13, ZSWIM1, MTIF3, TTC39A, DIXDC1,
PARPBP, DST, KLHL3, KIR2DL3, CCT4, ACY1, NRAP, CLCA2, PMM1, TADA2A, THAP10, TRIM27, PSG1, YBX1, FGF2, PDGFRB, HCRTR2, ZNF449, MOGS, ADD2, LARP7, CDHR3, CFAP46, MUC4, MTSS1,
RBM12, LRP1B, TFAP2A, SMYD3, TNK2, FZR1, VPS13C, GH1, BOD1L1, SCN4A, PER2, USP31, BTN1A1, PTDSS2, PCNX3, SLC22A12, KPRP, LOXL3, SLC16A11, SAMD4B, COL27A1, FBXW2, PSMD8, ERBIN, ZNF521,
POLR2A, KHDRBS2, URB1, CES1, UBE3D, FARP2, INO80D, LSM5, CNTNAP2, COL15A1, OSBPL5, TBC1D2, MATN1, TUBB8, ZSCAN1, MYLK4, SYNGR4, COL18A1, GP6, ZFR2, EEPD1, SBK2, FEM1C, RETSAT, ZIM2,
ARGFX, PRB3, MYOZ1, ARHGAP32, ST3GAL1, SCN1A, PLCZ1, CTNND1, EXOC7, ZNF433, MUC5AC, TRPM6, TROAP, HSD17B7, IGSF9B, LZTS2, COL22A1, CDT1, LARS1, NDUFV3, TP53, SSBP3, A2ML1, SLC4A3, ZC3H4,
TMEM82, OR6P1, TMED2, INTS7, ACSBG2, SOS2, RIN2, C1QTNF1, UBAC2, INO80, GGT1, ANO3, TBC1D3P2, SOX5, CARMIL1, AQR, SLC16A5, VANGL2, SERPINA10, PLCB2, ARSB, ASNS, MYH7B, LRRC55, DSP,
PHYKPL, OR2G2, ZNF766, FGD1, IZUMO2, NCOA1, PIK3C2B, STXBP5L, THBS1, CFAP58, ARSG, DOCK8, DDX12P, CFAP57, TNS4, CAPN8, TIAM2, ZSCAN9, CHD5, MTMR11, CRELD1, NRXN1, CAMTA2, REG3A, FRY,
MYO18A, DNAJC13, PTPRD, USF3, FCRL2, LHFPL4, PFKP, SCLY, FLII, TTN, ILDR1, CLTC, TM4SF5, SCN7A, DNAH14, DMTN, XRN1, WDR36, GJA8, MUC5B, TCF4, RPA4, PDE4DIP, SERPINA4, SPATA31A1,
PALS1, TNS1, FSHR, VPS13B, ZDBF2, PIGZ, OR10Q1, PRRC2C, ZNF35, KIR3DL3, PRKAB2, FCGRT, CGB7, CXCR6, VCAN, ARHGEF19, GLI3, NAPRT, STK4, FLAD1, SPATA13, FBN3, PDIA4, GSR, TRPM2,
MCM3AP, SORL1, NBEAL2, PTCHD3, TANC2, SEMA6A, DISP3, TCAF2, URB2, SLC43A2, PGGT1B, PKHD1L1, MAN2B2, MSRB3, CLEC18B, NCOA2, ABCB8, PITRM1, NRROS, MYLK, FLG, C8A, KIF21A, IRAK2, MYO7A,
TOM1L1, KCNQ1, SERINC1, KRT37, GUK1, LIN7B, GSPT1, CTNND2, PREX2, PGS1, PDZD2, FBH1, ZNF423, SLC5A1, DHX32, PLEKHH3, SIGLEC1, LILRB1, USP42, ANLN, SCN8A, NPC1L1, HLA-B, CPNE5, ZNF284,
MROH2A, TMEM214, RGR, SNX15, PTPRS, FAM20B, CHTF18, OR2D3, PKD2L1, CHRM1, LARP4, DCAF5, DDX39B, TLR7, ZDHHC5, DSCAM, IRF8, SLAIN2, ABCA3, DBX2, IFNGR1, USP47, SLC25A23, SUN1, RECQL4,
HRNR, GOLGA4, ALMS1, LAMP3, SLC12A2, MUC16, H4C8, TRHDE, NOTCH2NLA, ZW10, GPR142, ST18, OR10G6, NLRC3, SPON1, NOSIP, ACTN2, ZNF680, SYNE2, HBA2, SENP5, RNF157, RNH1, ROBO1, KRTAP13-4,
TXK, CEACAM5
